Transcription factor: VSX1 (visual system homeobox 1)
Species: Homo sapiens
Database: ChEA3 tissue library, lymphatic
Content: genes co-expressed with the factor in samples of this tissue

Co-expressed genes (300):
PANO1, CEACAM22P, RP11-428G5.7, USP9YP3, RP11-322D14.1, PRSS40A, AC074141.3, HNRNPA3P15, SH2D6, AMD1P4, RP11-597D13.7, BNIP3P28, CLDN20, RP11-77H9.1, P2RX3, ASB14, NUCLEOLINP1, RP11-386I23.1, PNLIPP1, RNF222, IZUMO2, FTLP10, PSMD10P1, HYKK, SLC5A5,
RP1-272E8.1, NPAP1P2, CH17-60O17.11, IGHVII-44-2D, RPL32P3, FOXI3, RP5-1000K24.2, RP11-383F6.1, CCDC62, RP11-570L14.1, PNPLA5, GSTT4, DUSP28, SMTNL1, RPS3P2, KRR1P1, OFCC1, FAM221B, RPL23AP35, RP11-383J24.2, ZIK1P1, VRTN, AMT, ZNF157, ZNF681,
SDCBPP1, CA6, RP11-401N16.2, YWHAQP5, RNF223, TDRD12, AC063976.7, CYP4F8, BBIP1, PRMT8, GPR25, KIF6, RP11-114G11.3, RPS15AP10, RP5-1049G16.4, SLC60A1, PIWIL2, RPL34P6, RPL7AP10, CDH10, RPL7P41, FOXL2NB, AL356289.1, BNIP3P27, RP11-30L15.4,
RP3-342P20.2, RP11-457M11.6, CYP2B7P, GS1-124K5.10, OR7A17, VSNL1, CIBAR2, TUBB4BP2, RBBP8P1, LHX4, ZSCAN10, RP11-294O2.1, ZCCHC7, RP11-166O4.4, HMGN1P36, AANAT, RP11-483G21.3, AC138645.1, ABC7-42418200C9.1, MAGEA10, RPS20P22, FAM197Y6, MAPK8IP2, RP11-266I3.1, RP11-883G10.1,
VILL, CHRNB1, HAP1, NONOP2, ENPP7P8, MGAT4EP, RP11-406H23.5, SDHDP2, SNRPGP4, AC005176.2, OR52U1P, GAPDHP62, EFCAB5, ART1, RP11-428L21.2, KCNA7, SETP6, SAXO4, RP11-829H16.5, CRYGS, PXT1, POU5F1P6, TBX4, AC016894.1, RP11-417N10.5,
UPF3AP3, KRT8P34, RAB5CP1, ARHGAP19-SLIT1, RP11-544M22.3, RP11-267N12.2, KLF3P1, PAIP1P1, MOBP, RP11-109M19.4, MIPEPP1, RGS17P1, RRP8, CTBP2P4, AC013267.1, RP11-142L1.3, TMEM105, ECT2L, NDUFA8P1, CNBD2, MTCO3P21, SLC14A2, RPS20P15, EIF2S2P5, RP11-99A14.1,
NDUFB8P2, ARFGEF2, AC079248.1, AC062016.2, AL645728.1, AKR1D1, MTNR1B, CLN6, RPL26P35, AC006195.2, PNPLA1, IGKV1D-16, RP4-673D20.5, RP11-15P13.1, RAX2, MYL12BP2, COA1, TRAJ30, TARM1, CYCSP32, LTV1P1, ATP5MGL, DDX31, IFNA5, AF111168.1,
ZG16, SLC22A9, S1PR2, FAM228A, ZNF284, PTH2R, AP000662.9, SPACA7, NDUFB5P1, RP5-1073F15.1, RP11-573M3.3, RP11-212D19.5, BOLL, RP11-92K2.2, RP11-1109M24.14, RP11-378G13.2, RP3-391O22.3, CTB-10G5.1, RP4-631H13.6, OR8S1, EIF4A2P2, MKI67P1, FRMD7, PLEKHD1, NECAP1,
RP11-807E13.2, SKIC2, RBMY2FP, FAM197Y8, ASLP1, DPPA3, FAM9B, ARHGAP42P5, AC013429.5, AP001258.5, RP11-807C20.2, RP5-837O21.2, RP4-604A21.1, SLC13A4, AC008686.1, RP11-668G10.2, CTBP2P6, ZNF519P4, AL590762.11, WNT9B, TATDN3, TRAJ17, RP11-718B12.5, ZNF815P, HYAL4,
METTL21A, RP11-545M17.2, PABPC1P3, RP11-491H9.4, CTD-2623N2.3, ZNF562, RP11-368M16.3, UBE2CP2, GDPD4, SLC19A4P, RP1-223H12.5, TMPPE, SUN3, RP11-708L7.9, CTC-512J12.7, STX8P1, SRSF12, MEGF11, EBAG9P1, PPM1D, SEBOX, AL355480.2, CYCSP55, AK3P3, AC010522.1,
RP1-27O5.3, ZNF365, CHST10, AC074019.2, MTND4P23, SPMIP5, RP11-597G23.1, RP13-130D24.1, RP11-684B2.3, RPS4XP14, RTBDN, MTND3P1, TMPRSS11BNL, CCT6A2P, CTC-308K20.4, HSF5, RP11-96O20.4, FAM181B, NAT16, LRRC18, AL132640.1, NUBP1, KLC3, RP11-314N13.10, RP11-77K12.7,
CHRNB3, FAM193A, TRAJ4, CARINH, KRTAP9-6, PPP1R27, TRAJ8, CDC42P4, AARD, CTHRC1P1, RP11-423E7.1, RP11-46H11.2, RP11-792A8.3, NBR2, STAC2, MAPK6P3, ODCP, AGBL4, SEC14L3, RP11-300D11.3, RP11-33O4.2, SLC6A16, RP11-29H23.5, DHRS4L1, IGHVII-44-3
